Set: PMC8375304-Table 5.XLSX-Reactome up-regulated-Unnamed 40
Species: Homo sapiens
Database: Enrichr library Rummagene signatures
Study: PMC8375304
Set type: gene sets mined from supplementary tables of open-access papers
Resource: https://rummagene.com/

Labelled up (13):
RPS26P11, RPL13A, RPL28, MTHFD1, RPS25, RPS3A, RPL26L1, RPSA2, RPL26, DYNLL1, RPSA, RPL24, RPS26
